# GABA Modulators

Organism: Homo sapiens
Source: Harmonizome dataset CTD Gene-Chemical Interactions
Set type: chemical
Association: gene-chemical associations by manual literature curation
Measurement: association by literature curation

A substance that does not act as agonist or antagonist but does affect the gamma-aminobutyric acid receptor-ionophore complex. GABA-A receptors appear to have at least three allosteric sites at which modulators act: a site at which benzodiazepines act by increasing the opening frequency of gamma-aminobutyric acid-activated chloride channels; a site at which barbiturates act to prolong the duration of channel opening; and a site at which some steroids may act. (Chemical Entities of Biological Interest Ontology, CHEBI_50268)

Genes (1):
CYP11A1

Link: http://ctdbase.org/detail.go?type=chem&acc=D018757
